PMC3194983__F1
Homo sapiens, Harmonizome dataset PFOCR Pathway Figure Associations 2024

Inhibition of the type I interferon (IFN) induction and signaling pathways by viral proteins of KSHV (Pathway Figure Optical Character Recognition, )

Study: PMC3194983
Link: https://pfocr.wikipathways.org/figures/PMC3194983__F1.html
Set type: pathway
Association: protein-pathway associations extracted from figures in published literature
Measurement: association by literature curation

Genes (11):
- STAT1 (signal transducer and activator of transcription 1)
- JAK1 (Janus kinase 1)
- KY (kyphoscoliosis peptidase)
- TBK1 (TANK binding kinase 1)
- STAT2 (signal transducer and activator of transcription 2)
- TLR4 (toll like receptor 4)
- TYK2 (tyrosine kinase 2)
- TLR3 (toll like receptor 3)
- IFNAR2 (interferon alpha and beta receptor subunit 2)
- MX1 (MX dynamin like GTPase 1)
- IFNAR1 (interferon alpha and beta receptor subunit 1)
